# TMLHE-AS1

Organism: Homo sapiens
Source: Enrichr library lncHUB lncRNA Co-Expression
Set type: genes whose expression correlates most with the named gene across public RNA-seq samples
Resource: https://amp.pharm.mssm.edu/lnchub/

Genes (100):
- ABHD18 (abhydrolase domain containing 18)
- AGO3 (argonaute RISC catalytic component 3)
- ANKAR (ankyrin and armadillo repeat containing)
- ANKRD36 (ankyrin repeat domain 36)
- ANKRD36B (ankyrin repeat domain 36B)
- ANKRD61 (ankyrin repeat domain 61)
- ARID1B (AT-rich interaction domain 1B)
- ARL17A (ARF like GTPase 17A)
- ARL17B (ARF like GTPase 17B)
- ATP8B4 (ATPase phospholipid transporting 8B4 (putative))
- BAZ2B (bromodomain adjacent to zinc finger domain 2B)
- BTBD18 (BTB domain containing 18)
- C11orf65 (chromosome 11 open reading frame 65)
- C6orf163 (chromosome 6 open reading frame 163)
- CATSPER2 (cation channel sperm associated 2)
- CCDC200 (coiled-coil domain containing 200)
- CD160 (CD160 molecule)
- CLHC1 (clathrin heavy chain linker domain containing 1)
- CNTRL (centriolin)
- EBLN2 (endogenous Bornavirus like nucleoprotein 2)
- FAM186B (family with sequence similarity 186 member B)
- GAPT (GRB2 binding adaptor protein, transmembrane)
- GCNT7 (glucosaminyl (N-acetyl) transferase family member 7)
- HMBOX1 (homeobox containing 1)
- INO80D (INO80 complex subunit D)
- LRRC37A (leucine rich repeat containing 37A)
- LRRC37A2 (leucine rich repeat containing 37 member A2)
- LRRC37A3 (leucine rich repeat containing 37 member A3)
- MDM4 (MDM4 regulator of p53)
- MPHOSPH9 (M-phase phosphoprotein 9)
- N4BP2L2 (NEDD4 binding protein 2 like 2)
- NAIP (NLR family apoptosis inhibitory protein)
- NKTR (natural killer cell triggering receptor)
- NPIPB13 (nuclear pore complex interacting protein family, member B13)
- NPIPB2 (nuclear pore complex interacting protein family member B2)
- NPIPB3 (nuclear pore complex interacting protein family member B3)
- NPIPB4 (nuclear pore complex interacting protein family member B4)
- NPIPB5 (nuclear pore complex interacting protein family member B5)
- NPIPB6 (nuclear pore complex interacting protein family member B6)
- NPIPB8 (nuclear pore complex interacting protein family member B8)
- NPIPB9 (nuclear pore complex interacting protein family member B9)
- NUDT13 (nudix hydrolase 13)
- NUTM2G (NUT family member 2G)
- OCLM
- OGT (O-linked N-acetylglucosamine (GlcNAc) transferase)
- PCBD2 (pterin-4 alpha-carbinolamine dehydratase 2)
- PDE6C (phosphodiesterase 6C)
- POU5F2 (POU domain class 5, transcription factor 2)
- PROX2 (prospero homeobox 2)
- RC3H1 (ring finger and CCCH-type domains 1)
- RGL4 (ral guanine nucleotide dissociation stimulator like 4)
- RSKR (ribosomal protein S6 kinase related)
- SCLT1 (sodium channel and clathrin linker 1)
- SHPRH (SNF2 histone linker PHD RING helicase)
- SLC60A2 (solute carrier family 60 member 2)
- SMIM8 (small integral membrane protein 8)
- SPATA31G1 (SPATA31 subfamily G member 1)
- SPDYE1 (speedy/RINGO cell cycle regulator family member E1)
- SPDYE16 (speedy/RINGO cell cycle regulator family member E16)
- SPDYE17 (speedy/RINGO cell cycle regulator family member E17)
- SPDYE2 (speedy/RINGO cell cycle regulator family member E2)
- SPDYE21 (speedy/RINGO cell cycle regulator family member E21)
- SPDYE2B (speedy/RINGO cell cycle regulator family member E2B)
- SPDYE3 (speedy/RINGO cell cycle regulator family member E3)
- SPDYE5 (speedy/RINGO cell cycle regulator family member E5)
- SPDYE6 (speedy/RINGO cell cycle regulator family member E6)
- SPDYE8 (speedy/RINGO cell cycle regulator family member E8)
- SPDYE9 (speedy/RINGO cell cycle regulator family member E9)
- SPIN2A (spindlin family member 2A)
- SPRY3 (sprouty RTK signaling antagonist 3)
- SREK1 (splicing regulatory glutamic acid and lysine rich protein 1)
- SUMO4 (small ubiquitin like modifier 4)
- TAS2R13 (taste 2 receptor member 13)
- TAS2R19 (taste 2 receptor member 19)
- TAS2R20 (taste 2 receptor member 20)
- TAS2R3 (taste 2 receptor member 3)
- TAS2R30 (taste 2 receptor member 30)
- TAS2R4 (taste 2 receptor member 4)
- TAS2R43 (taste 2 receptor member 43)
- TAS2R46 (taste 2 receptor member 46)
- TAS2R50 (taste 2 receptor member 50)
- TEC (tec protein tyrosine kinase)
- TMLHE (trimethyllysine hydroxylase, epsilon)
- TNRC6B (trinucleotide repeat containing adaptor 6B)
- TRAPPC2 (trafficking protein particle complex subunit 2)
- TSSK4 (testis specific serine kinase 4)
- TYW5 (tRNA-yW synthesizing protein 5)
- ZMYM6 (zinc finger MYM-type containing 6)
- ZNF141 (zinc finger protein 141)
- ZNF169 (zinc finger protein 169)
- ZNF26 (zinc finger protein 26)
- ZNF546 (zinc finger protein 546)
- ZNF66 (zinc finger protein 66)
- ZNF660 (zinc finger protein 660)
- ZNF717 (zinc finger protein 717)
- ZNF782 (zinc finger protein 782)
- ZNF808 (zinc finger protein 808)
- ZNF81 (zinc finger protein 81)
- ZNF852 (zinc finger protein 852)
- ZNF891 (zinc finger protein 891)
